Relations of Homo sapiens DNAJB1 in curated interaction databases, through Pathway Commons

DNAJB1 interacts with A2M (BioGRID) [PMID 21163940]; ABCG2 (BioGRID) [PMID 32645369]; ADCK2 (IntAct/BioGRID) [PMID 32707033]; ADSL (BioGRID) [PMID 22863883]; AHCY (IntAct) [PMID 28877994]; AKT1 (IntAct/BioGRID) [PMID 18230642, 18624398]; AMBRA1 (BioGRID) [PMID 25499913, 30166453]; ANG (IntAct) [PMID 28777577]; ANK2 (BioGRID/HPRD) [PMID 15075330, 33957083]; ANKRD28 (IntAct/BioGRID) [PMID 24255178]; APP (BioGRID) [PMID 21832049]; ARHGAP27 (BioGRID) [PMID 26496610]; ARHGEF10 (IntAct/BioGRID) [PMID 32203420]; ATG16L1 (BioGRID) [PMID 30196744]; ATG2A (IntAct/BioGRID) [PMID 20562859]; ATP5PO (BioGRID) [PMID 33957083]; AXL (IntAct/BioGRID) [PMID 32707033]; BAG1 (IntAct/BioGRID) [PMID 25036637]; BAG2 (IntAct/BioGRID) [PMID 25036637, 33957083, 35271311]; BAG3 (BioGRID) [PMID 30559338]; BAG4 (IntAct/BioGRID) [PMID 25036637]; BAG5 (BioGRID) [PMID 32850835, 33957083, 35271311]; BAP1 (BioGRID) [PMID 35446349]; BCKDK (BioGRID) [PMID 33957083, 33961781]; BDKRB1 (IntAct/BioGRID) [PMID 28298427].
DNAJB1 interacts with BIRC3 (BioGRID) [PMID 30948266]; BLM (BioGRID) [PMID 33957083]; BLVRA (BioGRID) [PMID 35271311]; BRCA1 (BioGRID) [PMID 22990118]; BRD2 (BioGRID) [PMID 35271311]; BRD4 (BioGRID) [PMID 32416067, 35987950]; BRMS1 (HPRD) [PMID 16919237]; CASP8AP2 (BioGRID) [PMID 33957083]; CAV1 (IntAct/BioGRID) [PMID 31980649]; CBX5 (BioGRID) [PMID 33957083]; CCNF (BioGRID) [PMID 33729478]; CDC37 (IntAct/BioGRID) [PMID 16611982, 21163940, 25036637, 35271311]; CDH1 (BioGRID) [PMID 25468996]; CDK7 (BioGRID) [PMID 35271311]; CENPC (BioGRID) [PMID 33957083]; CENPE (BioGRID) [PMID 19779646]; CFTR (IntAct/BioGRID) [PMID 10075921, 17110338, 26618866, 36012204]; CLASP2 (BioGRID) [PMID 33957083]; COA3 (IntAct) [PMID 23260140]; CTSA (BioGRID) [PMID 33961781]; CTSB (BioGRID) [PMID 35831314]; CTTN (IntAct) [PMID 28877994]; CUL3 (IntAct/BioGRID) [PMID 21145461, 35563538]; CYP2C8 (IntAct/BioGRID) [PMID 21163940]; DAG1 (BioGRID) [PMID 26344197].
DNAJB1 interacts with DCAF6 (IntAct/BioGRID) [PMID 28514442, 33961781]; DDX60 (IntAct/BioGRID) [PMID 30833792]; DIS3 (BioGRID) [PMID 33961781]; DNAJA1 (BioGRID) [PMID 33957083]; DNAJA2 (BioGRID) [PMID 28504929, 33957083]; DNAJA4 (BioGRID) [PMID 33957083]; DNAJB12 (BioGRID) [PMID 33957083]; DNAJB14 (BioGRID) [PMID 33957083]; DNAJB4 (IntAct/BioGRID) [PMID 26186194, 28514442, 33957083, 33961781, 35271311]; DNAJB5 (IntAct/BioGRID) [PMID 28514442, 33957083, 33961781, 35271311]; DNAJB6 (BioGRID) [PMID 33957083, 35271311]; DNAJB7 (BioGRID) [PMID 33957083]; DNAJB8 (BioGRID) [PMID 33957083]; DNAJC11 (BioGRID) [PMID 33957083]; DNAJC16 (BioGRID) [PMID 33957083]; DNAJC18 (BioGRID) [PMID 33957083]; DNAJC3 (BioGRID/HPRD) [PMID 9920933, 35831314]; DNAJC30 (BioGRID) [PMID 33957083]; DNAJC5 (BioGRID) [PMID 33957083]; DNAJC5B (BioGRID) [PMID 33957083]; DNAJC7 (IntAct/BioGRID) [PMID 26496610, 33957083, 35271311]; DNAJC8 (BioGRID) [PMID 35271311]; DNM1L (BioGRID) [PMID 35831314]; DPYSL2 (BioGRID) [PMID 22863883]; DUSP16 (BioGRID) [PMID 27432908].
DNAJB1 interacts with DYRK4 (IntAct/BioGRID) [PMID 32707033]; E2F6 (BioGRID) [PMID 33957083]; ECPAS (BioGRID) [PMID 26344197]; ECSIT (IntAct/BioGRID) [PMID 21163940]; EDF1 (BioGRID) [PMID 26344197]; EEF1A2 (BioGRID) [PMID 33957083]; EFHD2 (BioGRID) [PMID 35831314]; EFTUD2 (BioGRID) [PMID 28515276]; EGLN3 (BioGRID) [PMID 26972000]; ERH (BioGRID) [PMID 33957083]; ESR1 (IntAct/BioGRID) [PMID 27483141, 31527615]; ESR2 (BioGRID) [PMID 29509190]; ETF1 (BioGRID) [PMID 26344197]; EWSR1 (BioGRID) [PMID 24999758]; EZH2 (BioGRID) [PMID 36517590]; FAF2 (BioGRID) [PMID 22119785]; FANCA (BioGRID) [PMID 14499622]; FANCC (BioGRID/HPRD) [PMID 11500375]; FARP2 (IntAct/BioGRID) [PMID 32203420]; FGFR1 (BioGRID) [PMID 18022941]; FKBP8 (BioGRID) [PMID 33957083]; FN1 (IntAct/BioGRID) [PMID 19738201]; FNBP4 (BioGRID) [PMID 33957083]; FOXA1 (BioGRID) [PMID 27926873]; FZR1 (BioGRID) [PMID 33306668].
DNAJB1 interacts with GABARAPL1 (IntAct) [PMID 20562859]; GABPB1 (IntAct) [PMID 32814053]; GATA4 (BioGRID) [PMID 35182466]; GDI2 (BioGRID) [PMID 35271311]; GIGYF1 (BioGRID) [PMID 35271311]; GLB1 (IntAct/BioGRID/HPRD) [PMID 8670798, 28514442, 33957083, 33961781]; GOLGA4 (BioGRID) [PMID 35271311]; GPR37 (BioGRID) [PMID 12150907]; GRK6 (IntAct/BioGRID) [PMID 32707033]; GRPEL1 (BioGRID) [PMID 26344197]; GSK3A (IntAct/BioGRID) [PMID 30824926]; GTF3C2 (BioGRID) [PMID 33957083]; HAX1 (BioGRID) [PMID 33957083]; HIF1A (BioGRID) [PMID 21124777]; HNRNPA1 (BioGRID) [PMID 33957083]; HNRNPH1 (BioGRID) [PMID 26760575]; HPSE (IntAct/BioGRID) [PMID 30833792]; HSF1 (BioGRID/HPRD) [PMID 9499401, 9727490]; HSPA1A (BioGRID/HPRD) [PMID 10593983, 14503850, 21231916, 32687490, 33957083, 35271311]; HSPA1B (BioGRID/HPRD) [PMID 10593983, 14503850, 21231916, 32687490, 33957083, 35271311]; HSPA1L (BioGRID) [PMID 33957083, 35271311]; HSPA2 (BioGRID) [PMID 33957083, 35271311]; HSPA4 (BioGRID) [PMID 14503850, 26344197, 27708256, 33957083, 35271311]; HSPA4L (BioGRID) [PMID 26344197, 35271311]; HSPA5 (IntAct/BioGRID) [PMID 26496610, 35271311].
DNAJB1 interacts with HSPA6 (BioGRID) [PMID 21231916, 33957083]; HSPA7 (BioGRID) [PMID 21231916, 32687490, 33957083, 35271311]; HSPA8 (BIND/BioGRID) [PMID 10075921, 10330192, 11093761, 27708256, 33957083, 35271311 and 1 more]; HSPA9 (BioGRID) [PMID 26344197]; HSPBP1 (HPRD) [PMID 9727490]; HSPH1 (BioGRID) [PMID 26344197, 33957083, 35271311]; HTT (BioGRID) [PMID 12417652]; HUWE1 (BioGRID) [PMID 25147182]; HYOU1 (BioGRID) [PMID 26344197]; IFITM3 (IntAct/BioGRID) [PMID 30833792]; IFT80 (BioGRID) [PMID 33957083]; IKBKE (IntAct) [PMID 17353931]; ILKAP (BioGRID) [PMID 35831314]; IMMT (BioGRID) [PMID 33957083]; IRAK1 (IntAct/BioGRID) [PMID 32707033]; IRF2BP1 (BioGRID) [PMID 35831314]; ISG15 (BioGRID) [PMID 16009940, 34599178]; JUN (IntAct) [PMID 25609649]; KCNC4 (IntAct/BioGRID) [PMID 28514442, 33961781]; KCNK3 (IntAct) [PMID 36012204]; KIF14 (BioGRID) [PMID 31586073]; KIFBP (BioGRID) [PMID 33961781]; L3MBTL2 (BioGRID) [PMID 33957083]; LAD1 (BioGRID) [PMID 35831314]; LATS2 (IntAct/BioGRID) [PMID 32707033].
DNAJB1 interacts with LETM1 (BioGRID) [PMID 33961781]; LIMK2 (IntAct/BioGRID) [PMID 32707033]; LLGL1 (IntAct) [PMID 24366813]; LLGL2 (BioGRID) [PMID 24366813]; LMBR1L (BioGRID) [PMID 31073040]; LMNA (BioGRID) [PMID 30419336]; LMNB1 (BioGRID) [PMID 35271311]; LRRK2 (IntAct) [PMID 31046837]; MAGED2 (BioGRID) [PMID 27120771]; MAP2K2 (BioGRID) [PMID 33961781]; MAP2K7 (IntAct/BioGRID) [PMID 32707033]; MAP3K3 (IntAct) [PMID 14743216]; MAP3K9 (IntAct/BioGRID) [PMID 32707033]; MAPKAPK2 (BioGRID) [PMID 35831314]; MAST1 (IntAct/BioGRID) [PMID 21163940]; MDM2 (BioGRID) [PMID 24361594]; MED20 (IntAct/BioGRID) [PMID 25281560]; MED4 (IntAct/BioGRID) [PMID 25281560]; METTL3 (IntAct/BioGRID) [PMID 29507755]; MLF1 (BioGRID) [PMID 33961781]; MLF2 (IntAct/BioGRID) [PMID 25036637, 33957083]; MTX2 (BioGRID) [PMID 33961781]; MYC (BioGRID) [PMID 36424410]; MYO10 (BioGRID) [PMID 36861887]; MYO3B (IntAct/BioGRID) [PMID 32707033].
DNAJB1 interacts with NAA40 (BioGRID) [PMID 33916271]; NAMPT (BioGRID) [PMID 35831314]; NAPA (IntAct) [PMID 28877994]; NAPG (IntAct) [PMID 28877994]; NCBP3 (BioGRID) [PMID 33957083]; NEK4 (IntAct/BioGRID) [PMID 32707033]; NLRP12 (IntAct) [PMID 32226298]; NOL9 (BioGRID) [PMID 33957083]; NPAT (BioGRID) [PMID 33957083]; NQO1 (HPRD) [PMID 11821413]; NR2C2 (BioGRID) [PMID 30463901, 33957083]; NRAS (IntAct/BioGRID) [PMID 18230642, 18624398]; NSL1 (BioGRID) [PMID 33957083]; NTRK1 (BioGRID) [PMID 25921289]; NUDC (IntAct/BioGRID) [PMID 25036637, 27173435, 33957083]; OLA1 (BioGRID) [PMID 35831314]; OTUB1 (IntAct) [PMID 26752685]; OTUD4 (IntAct/BioGRID) [PMID 19615732]; OTULIN (BioGRID) [PMID 36398858]; PABIR3 (IntAct) [PMID 32814053]; PCGF6 (BioGRID) [PMID 33957083]; PDE12 (BioGRID) [PMID 22863883]; PDLIM7 (BioGRID) [PMID 35831314]; PEA15 (BioGRID) [PMID 24710276]; PGRMC1 (BioGRID) [PMID 33957083].
DNAJB1 interacts with PHGDH (IntAct) [PMID 28877994]; PHLDA1 (BioGRID) [PMID 17024176]; PIK3R4 (IntAct/BioGRID) [PMID 32707033]; PLD2 (BioGRID) [PMID 35007762]; PLEKHA7 (IntAct) [PMID 28877994]; PLEKHO1 (IntAct/BioGRID) [PMID 18230642, 18624398]; PML (BioGRID) [PMID 33957083]; POLDIP2 (BioGRID) [PMID 35831314]; POT1 (BioGRID) [PMID 20811636]; PPDPF (BioGRID) [PMID 34975328]; PPID (BioGRID) [PMID 26344197]; PPP1R9B (BioGRID) [PMID 33961781]; PPT1 (BioGRID) [PMID 26217791]; PRAMEF2 (BioGRID) [PMID 34593639]; PRCC (BioGRID) [PMID 33957083]; PRKAA2 (BioGRID) [PMID 20562859]; PRKACG (IntAct/BioGRID) [PMID 32707033]; PRKAG3 (IntAct/BioGRID) [PMID 32707033]; PRKN (BioGRID) [PMID 12150907, 35256949, 35987950]; PSEN2 (IntAct/BioGRID) [PMID 21163940]; PTGES3 (HPRD) [PMID 9727490, 11809754]; PTPN18 (IntAct/BioGRID) [PMID 27880917]; PUS7 (BioGRID) [PMID 33957083]; PYCR3 (BioGRID) [PMID 33957083, 33961781]; RAB14 (BioGRID) [PMID 35831314].
DNAJB1 interacts with RAB35 (BioGRID) [PMID 35831314]; RAB5C (BioGRID) [PMID 35271311]; RAD21 (BioGRID) [PMID 33957083]; RALY (BioGRID) [PMID 33957083]; RAP1B (BioGRID) [PMID 33961781]; RECQL4 (BioGRID) [PMID 29229926]; RIPK4 (IntAct/BioGRID) [PMID 26972000]; RNASEH2B (BioGRID) [PMID 22863883]; RNF43 (BioGRID) [PMID 35676246]; RPL11 (BioGRID) [PMID 35073964]; RPL22L1 (BioGRID) [PMID 35271311]; RPLP2 (IntAct) [PMID 18988734]; RPN1 (IntAct) [PMID 28877994]; RPRD1B (IntAct) [PMID 28877994]; RPS10 (BioGRID) [PMID 33957083]; RPS6KB2 (BioGRID) [PMID 25324306]; RPSA (IntAct) [PMID 28877994]; RPTOR (BioGRID) [PMID 25940091]; RRBP1 (IntAct) [PMID 28877994]; RSPRY1 (IntAct) [PMID 28877994]; SAFB (IntAct) [PMID 28877994]; SDC4 (IntAct) [PMID 28877994]; SEC13 (IntAct) [PMID 28877994]; SEC23A (IntAct) [PMID 28877994]; SEC23B (IntAct) [PMID 28877994].
DNAJB1 interacts with SEC24C (IntAct) [PMID 28877994]; SEH1L (IntAct) [PMID 28877994]; SEMA7A (IntAct) [PMID 28877994]; SEPHS1 (IntAct) [PMID 28877994]; SEPTIN2 (IntAct) [PMID 28877994]; SEPTIN7 (IntAct) [PMID 28877994]; SERPINH1 (IntAct) [PMID 28877994]; SET (IntAct) [PMID 28877994]; SETD1A (IntAct) [PMID 28877994]; SF1 (IntAct/BioGRID) [PMID 28877994, 35831314]; SFN (IntAct/BioGRID) [PMID 36931259]; SFPQ (IntAct) [PMID 28877994]; SFXN1 (BioGRID) [PMID 33961781]; SGF29 (IntAct) [PMID 28877994]; SGTA (IntAct) [PMID 28877994]; SH2D3C (IntAct/BioGRID) [PMID 31980649]; SH3GL1 (IntAct) [PMID 28877994]; SH3KBP1 (IntAct) [PMID 28877994]; SHKBP1 (IntAct) [PMID 28877994]; SIPA1L3 (IntAct) [PMID 28877994]; SLBP (IntAct) [PMID 28877994]; SLC12A3 (BioGRID) [PMID 23482560]; SLC16A11 (IntAct) [PMID 28666119]; SMN1 (IntAct) [PMID 28877994]; SMN2 (IntAct) [PMID 28877994].
DNAJB1 interacts with SMNDC1 (BioGRID) [PMID 33957083]; SMTN (IntAct) [PMID 28877994]; SNCA (BioGRID) [PMID 17012257, 31686426, 36634849]; SNRNP70 (IntAct) [PMID 28877994]; SNW1 (IntAct) [PMID 28877994]; SNX9 (IntAct) [PMID 28877994]; SOD1 (HPRD) [PMID 11457725]; SORBS1 (IntAct) [PMID 28877994]; SORBS2 (IntAct) [PMID 28877994]; SPECC1L (BioGRID) [PMID 33961781]; SPINT1 (IntAct) [PMID 28877994]; SPP1 (BioGRID) [PMID 22779921]; SPTAN1 (IntAct) [PMID 28877994]; SPTBN1 (IntAct) [PMID 28877994]; SQSTM1 (IntAct) [PMID 28877994]; SRC (IntAct) [PMID 28877994]; SREK1 (BioGRID) [PMID 33957083]; SRP14 (BioGRID) [PMID 33957083]; SRRM2 (IntAct) [PMID 28877994]; SRRT (IntAct) [PMID 28877994]; SSR1 (IntAct) [PMID 28877994]; STAM (BioGRID) [PMID 33961781]; STAU1 (BioGRID) [PMID 36232890]; STIP1 (BioGRID/HPRD) [PMID 9727490, 26344197, 33239621]; STK38 (BioGRID) [PMID 35831314].
DNAJB1 interacts with STOML2 (IntAct) [PMID 28877994]; STON2 (IntAct) [PMID 28877994]; STUB1 (BioGRID/HPRD) [PMID 10330192]; STXBP1 (BioGRID) [PMID 35831314]; SWSAP1 (IntAct) [PMID 31665741]; TAF15 (BioGRID) [PMID 33957083]; TBL1X (IntAct) [PMID 32814053]; TBL1Y (IntAct/BioGRID) [PMID 28514442, 33961781]; TDRD3 (BioGRID) [PMID 29395067]; TELO2 (IntAct/BioGRID) [PMID 20801936]; TERF1 (IntAct/BioGRID) [PMID 21044950]; TFDP1 (BioGRID) [PMID 33957083]; TFF2 (IntAct) [PMID 32814053]; TK1 (BioGRID) [PMID 33961781]; TKFC (BioGRID) [PMID 33961781]; TMSB10 (BioGRID) [PMID 33961781]; TMTC3 (BioGRID) [PMID 35271311]; TOMM34 (BioGRID) [PMID 33961781]; TP53 (IntAct/BioGRID) [PMID 11707401, 24361594, 32097779, 34591612]; TPTE (BioGRID) [PMID 28675297]; TRIM14 (BioGRID) [PMID 29053956]; TRIM67 (BioGRID) [PMID 36215168]; TSFM (BioGRID) [PMID 33961781]; TSG101 (BioGRID) [PMID 26344197]; TTC1 (HPRD) [PMID 14503850].
DNAJB1 interacts with TTC9C (BioGRID) [PMID 35271311]; TTLL12 (IntAct/BioGRID) [PMID 28514442, 32296183, 33957083, 33961781, 35271311]; TUBA1A (IntAct) [PMID 27291054]; TUBB3 (IntAct) [PMID 27291054]; TUBG1 (IntAct/BioGRID) [PMID 26496610]; UBC (BioGRID) [PMID 16196087]; UBQLN2 (BioGRID) [PMID 22863883]; UNG (IntAct) [PMID 32814053]; VAMP2 (BioGRID) [PMID 33961781]; VCP (BioGRID) [PMID 35562734]; VIRMA (BioGRID) [PMID 29507755]; VPS37B (BioGRID) [PMID 26344197]; WDR4 (BioGRID) [PMID 22863883]; WIPI2 (IntAct/BioGRID) [PMID 20562859]; WT1 (IntAct) [PMID 32814053]; XPO7 (BioGRID) [PMID 22863883]; XRCC6 (BioGRID) [PMID 30585729]; YWHAE (IntAct) [PMID 36931259]; YWHAG (IntAct/BioGRID) [PMID 36931259]; YWHAH (IntAct/BioGRID) [PMID 36931259]; ZDHHC5 (IntAct) [PMID 31402609]; ZFP36 (BioGRID) [PMID 21964062]; ZNF131 (BioGRID) [PMID 33957083]; ZNF148 (BioGRID) [PMID 33957083]; ZNF16 (IntAct) [PMID 21874239].
DNAJB1 interacts with ZNF451 (BioGRID) [PMID 33957083]; ZRANB1 (BioGRID) [PMID 35944360]; ZSWIM7 (IntAct) [PMID 31665741].
DNAJB1 is in a complex with DNAJC3 (CORUM) [PMID 9920933]; HSPA8 (CORUM) [PMID 9920933].